GO term: tRNA wobble guanine modification
Species: Gallus gallus
Database: Gene Ontology annotations
Description: The process in which a guanine at position 34 of a tRNA is post-transcriptionally modified. The wobble nucleoside of the tRNA sequence  (position 34) corresponds to the first position of the anticodon.
Identifier: GO:0002099
Parent terms: is a tRNA wobble base modification
Child terms with annotated genes: tRNA queuosine(34) biosynthetic process (1)
Aspect: biological process
Evidence codes: IEA electronic annotation

Genes annotated directly (2):
- GTDC1 (glycosyltransferase like domain containing 1): involved in, IEA
- QTRT2 (queuine tRNA-ribosyltransferase accessory subunit 2): involved in, IEA

Further genes annotated to more specific terms (1):
- SLC35F2 (solute carrier family 35 member F2)
